# skeletal muscle hyperplasia

Organism: Mus musculus
Source: Mouse Genome Informatics, Mammalian Phenotype annotations of single-gene genotypes

increase in the number of normal cells in normal arrangement in the skeletal muscle, typically resulting in increased size

Genes whose perturbation gives this phenotype (1):
- Hspg2 (perlecan (heparan sulfate proteoglycan 2)): Hspg2<tm1Rdgr>/Hspg2<tm1Rdgr> PMID:17213231

Identifier: MP:0009459
Synonyms: hyperplastic skeletal muscle
Parent terms: is a increased skeletal muscle size
